# Enchondroma

Organism: Homo sapiens
Source: Enrichr library Rare Diseases AutoRIF Gene Lists
Set type: genes associated with a disease
Resource: https://amp.pharm.mssm.edu/geneshot/

Genes (219):
STRADA, PIP, ACVR2A, E2F3, PDGFRA, KIT, BRAF, CD55, TGFB2, CYP27B1, EWSR1, FOS, INS, MAZ, CPD, CLC, HGS, AURKA, MPI, PRKN, EBP, SMO, SKI, DPT, FAS,
LTBP1, PCNA, RUNX2, HP, FGF1, NFIB, BCR, NUMB, TERT, GADD45B, MMP1, BOLL, MDM2, MARS1, TP53, ADAM28, MTOR, STK11, HDC, IDE, FN1, ACR, COIL, CD2, LHFPL6,
PRB1, NF1, CTSK, ACTA2, CD14, SOX4, PDGFRB, MAL, SOX11, CCN1, VEGFA, PTHLH, TIMP1, MALL, TES, LARS1, MMP13, NPM1, POR, BCL2L1, COL2A1, FES, NCOA2, SOX10, REN,
HMGB1, PELO, RHO, MAG, CSK, MTAP, HEY1, BLM, EXT1, CD34, SMAD1, SDHC, IHH, GPI, CHIA, OSCAR, FGF2, ITCH, TNFSF11, KY, CEACAM5, ERBB2, GAN, C7, CAPS,
GAL, LAT, ZBTB7A, POLE, BRCA1, NFATC2, FRY, TNF, RECQL4, BAG3, PIK3CA, CD163, EXT2, FUS, EGF, PGLS, PIGA, SELL, YAP1, PAM, SDHB, FH, AMACR, CDKN2A, MCM6,
NISCH, NAB2, RB1, SP7, CD33, NCAM1, PTH1R, MVD, TGFB1, STAT3, IMP3, IL10, BIK, GLI1, C5, LORICRIN, GFAP, HMGA1, ARC, LIF, INHA, MGMT, HMGA2, IDH2, PTCH1,
LPP, BAD, MARCO, PTS, MKI67, MATN3, FGFR3, EXTL2, PTPN11, IDH1, UBC, PTGS2, GLI2, ERG, BRCA2, CDK4, CD4, CAST, PTH, ATRX, CCN4, TG, HIF1A, SOST, NAPB,
CXCR4, BCL2L11, SRI, EGR1, CD99, MYC, SRC, MAK, MTR, ANO1, OAT, CHEK2, SOX9, STAR, SMAD3, SDHA, MEN1, PTEN, KIN, CCN2, CDKN1A, C2, GLI3, CD68, SDHD,
CD52, NFATC1, C6, AGA, PEG10, EGR2, AIDA, PALM, MSC, CHAD, POLI, CD19, ANG, YEATS2, DDIT3, CASP3, TET1, TGFB3, RBL1
